microRNA set: positive regulation of mitophagy (GO:1901526)
Species: Homo sapiens
Database: miEAA, GO Annotations indirect mature

microRNAs (119):
hsa-let-7b-5p hsa-let-7e-5p hsa-miR-106b-5p hsa-miR-10a-3p hsa-miR-10a-5p hsa-miR-10b-5p hsa-miR-1204 hsa-miR-1231 hsa-miR-1237-5p hsa-miR-1268a hsa-miR-1268b hsa-miR-128-3p hsa-miR-1299 hsa-miR-132-3p hsa-miR-1343-3p hsa-miR-185-3p hsa-miR-186-5p hsa-miR-196b-3p hsa-miR-208a-3p hsa-miR-208b-3p hsa-miR-20a-3p hsa-miR-2277-3p hsa-miR-23a-5p hsa-miR-23b-5p hsa-miR-24-3p
hsa-miR-26a-5p hsa-miR-27b-3p hsa-miR-3183 hsa-miR-3198 hsa-miR-3202 hsa-miR-320a-3p hsa-miR-320b hsa-miR-320c hsa-miR-320d hsa-miR-328-5p hsa-miR-331-3p hsa-miR-339-5p hsa-miR-342-5p hsa-miR-361-5p hsa-miR-3667-3p hsa-miR-3689d hsa-miR-3918 hsa-miR-3928-5p hsa-miR-3929 hsa-miR-4287 hsa-miR-4429 hsa-miR-4471 hsa-miR-4478 hsa-miR-4488 hsa-miR-4508
hsa-miR-4533 hsa-miR-4632-3p hsa-miR-4640-5p hsa-miR-4685-3p hsa-miR-4691-5p hsa-miR-4697-5p hsa-miR-4711-5p hsa-miR-4723-3p hsa-miR-4726-5p hsa-miR-4743-5p hsa-miR-4775 hsa-miR-4793-5p hsa-miR-485-5p hsa-miR-505-5p hsa-miR-5088-3p hsa-miR-5196-3p hsa-miR-555 hsa-miR-571 hsa-miR-590-3p hsa-miR-6128 hsa-miR-6134 hsa-miR-636 hsa-miR-637 hsa-miR-6515-5p hsa-miR-665
hsa-miR-6728-3p hsa-miR-6734-3p hsa-miR-6742-3p hsa-miR-6758-5p hsa-miR-6769b-3p hsa-miR-6776-5p hsa-miR-6780a-3p hsa-miR-6783-3p hsa-miR-6784-5p hsa-miR-6792-3p hsa-miR-6795-5p hsa-miR-6796-3p hsa-miR-6806-3p hsa-miR-6817-3p hsa-miR-6829-5p hsa-miR-6851-5p hsa-miR-6852-5p hsa-miR-6856-5p hsa-miR-6861-5p hsa-miR-6868-3p hsa-miR-6881-3p hsa-miR-6881-5p hsa-miR-6884-5p hsa-miR-6885-5p hsa-miR-6887-5p
hsa-miR-6895-5p hsa-miR-7-5p hsa-miR-7106-3p hsa-miR-7109-5p hsa-miR-7111-3p hsa-miR-7112-3p hsa-miR-7112-5p hsa-miR-759 hsa-miR-765 hsa-miR-8059 hsa-miR-8485 hsa-miR-875-3p hsa-miR-877-5p hsa-miR-885-3p hsa-miR-9-3p hsa-miR-92a-3p hsa-miR-92b-3p hsa-miR-939-3p hsa-miR-99a-5p
